Organism: Homo sapiens
Source: miEAA, NPInter mature

microRNAs (11):
hsa-miR-23b-3p hsa-miR-342-3p hsa-miR-23c hsa-miR-632 hsa-miR-647 hsa-miR-30b-3p hsa-miR-130a-3p hsa-miR-4288 hsa-miR-23a-3p hsa-miR-329-3p hsa-miR-362-3p

microRNA set: CADM3
